Organism: Drosophila melanogaster
Source: Alliance of Genome Resources disease annotations
Evidence codes: IEA electronic annotation

Associated genes (1):
- NfI (Nuclear factor I): implicated via orthology, IEA based on Nfix (Mmu)

Disease: Scheuermann's disease
An osteochondrosis that results in abnormal bone growth and curvature located in thoracic vertebral column.
Identifier: DOID:13300
Synonyms: adolescent kyphoses; Adolescent Kyphosis; juvenile kyphoses; Juvenile Kyphosis; juvenile osteochondritis of the spine; juvenile osteochondrosis of Scheurermann
Parent terms: is a kyphosis; is a Spinal Osteochondrosis
